autosomal recessive intellectual developmental disorder 48
Xenopus tropicalis, Alliance of Genome Resources disease annotations

An autosomal recessive intellectual developmental disorder that has material basis in homozygous mutation in the SLC6A17 gene on chromosome 1p13.

Identifier: DOID:0081212
Synonyms: mental retardation, autosomal recessive 48; MRT48; PROGRESSIVE ESSENTIAL TREMOR-SPEECH IMPAIRMENT-FACIAL DYSMORPHISM-INTELLECTUAL DISABILITY-ABNORMAL BEHAVIOR SYNDROME; SLC6A17-RELATED CONDITION
Parent terms: is a autosomal recessive intellectual developmental disorder
Evidence codes: IEA electronic annotation

Associated genes (1):
- slc6a17 (solute carrier family 6 member 17): implicated via orthology, IEA based on SLC6A17 (Hsa)
